Organism: Mus musculus
Source: RegNetwork

Targets (13):
- Ep300 (E1A binding protein p300)
- Hand1 (heart and neural crest derivatives expressed 1)
- Hand2 (heart and neural crest derivatives expressed 2)
- Helt (helt bHLH transcription factor)
- Hey1 (hairy/enhancer-of-split related with YRPW motif 1)
- Heyl (hairy/enhancer-of-split related with YRPW motif-like)
- Id4 (inhibitor of DNA binding 4)
- Jag1 (jagged 1)
- Maml1 (mastermind like transcriptional coactivator 1)
- Maml3 (mastermind like transcriptional coactivator 3)
- Notch1 (notch 1)
- Nppa (natriuretic peptide type A)
- Snw1 (SNW domain containing 1)

Regulator: Hey2 (hairy/enhancer-of-split related with YRPW motif 2)
